# ABalpaaaap

Organism: Caenorhabditis elegans
Source: WormBase anatomy annotations

embryonic cell

Genes expressed here (4):
- egl-18 (Putative transcription factor egl-18): WBPaper00004833
- elt-6 (Transcription factor elt-6): WBPaper00004833
- eor-1 (C2H2-type domain-containing protein;Zinc finger protein): WBPaper00040986
- hcp-3 (Histone H3-like centromeric protein hcp-3): uncertain, WBPaper00005281

Identifier: WBbt:0006728
Parent terms: is a embryonic cell
